Organism: Rattus norvegicus
Source: miEAA, miRWalk GO mature

microRNAs (2):
rno-miR-290, rno-miR-24-3p

microRNA set: GO0007519 skeletal muscle tissue development
